# virus coreceptor activity

Organism: Macaca mulatta
Source: Gene Ontology annotations
Aspect: molecular function
Evidence codes: IEA electronic annotation

Combining with a virus component, and in cooperation with a nearby primary receptor, initiating a change in cell activity.

Genes annotated directly (1):
- CLEC4G (C-type lectin domain family 4 member G): enables, IEA

Identifier: GO:0120274
Synonyms: viral coreceptor activity
Parent terms: is a exogenous protein binding
